# hip connective tissue

Organism: Mus musculus
Source: Alliance of Genome Resources curated wild-type expression
Aspect: anatomical structure

Genes expressed here (1):
- Wdpcp (WD repeat containing planar cell polarity effector): (TS28, RT-PCR) PMID:34225660

Identifier: EMAPA:37323
Parent terms: is a hindlimb connective tissue; part of hip
